decreased pro-b cell number
Mus musculus (genes given as human orthologs), Harmonizome dataset MPO Gene-Phenotype Associations

reduced number of the progenitor cells of the B cell lineage, with some lineage specific activity such as early stages of recombination of B cell receptor genes, but are not yet fully committed to the B cell lineage until the expression of PAX5 occurs (Mammalian Phenotype Ontology, MP_0008208)

Link: http://www.informatics.jax.org/searches/Phat.cgi?id=MP:0008208
Set type: phenotype
Association: gene-phenotype associations from phenotyping studies of knockout mice
Measurement: association by various assays depending on phenotype

Genes (39):
CXCR4, TCF4, RAG1, KAT6A, FLT3LG, TET2, HTRA2, CCR9, ABL1, ATP11C, TCF12, SH3BP2, SPI1, IKZF1, RNF8, PIK3R1, TCF3, IFNB1, SERPINI2, ARID3A, PAX5, ARID5B, ZBTB7A, INPP5D, KMT2E,
BAD, TWSG1, ETS1, NLK, HAX1, SOX4, LYL1, GON4L, IL6, CXCL12, FLT3, EBF1, FZD9, RAD50
